Mandibuloacral dysplasia with type B lipodystrophy ORPHA:90154
Homo sapiens, Enrichr library Orphanet Augmented 2021

Set type: genes associated with a disease
Resource: http://www.orphadata.org/

Genes (101):
PSMC2, PRDX3, SMIM15, VPS26A, JKAMP, PDIA6, YIPF5, TARS1, TMX1, TMED2, RIOK2, CD164, MMADHC, ACTL6A, ZMPSTE24, COPB1, COMMD8, TIPRL, PSMA4, GTF2H1, TIMM17A, LRRC59, DLD, CEP20, C1GALT1C1,
DPM1, PSMD1, EIF2S1, C5orf15, VAMP7, TM9SF2, RPE, SELENOF, CCDC47, ARFIP1, RPN2, PSMD14, MRPS35, RPN1, PSMA5, TFB2M, SYPL1, TRAM1, KDELR2, NARS1, TMED10, PSMA1, SPTLC1, NIPA2, COPB2,
TMCO1, TMEM267, RARS1, PIGK, SRP9, BZW1, MAGT1, MOSPD1, ABCE1, RECQL, NAA20, SLC30A5, STT3A, TXNDC9, GNPNAT1, NAA50, TMED7, API5, SRP54, SLC30A6, GLO1, CCT8, TWF1, YME1L1, TM9SF3,
TRMT10C, TVP23B, RAB10, CAPZA1, IARS2, LACTB2, OSTC, PRELID3B, CANX, SLC39A9, FPGT, PSMD12, SLC71A2, CNIH1, DCPH1, VBP1, SSR3, VTA1, ARF4, MRPS10, LYPLA1, ETF1, ERGIC2, GOLT1B, VPS35,
TSN
